Organism: Mus musculus
Source: Alliance of Genome Resources disease annotations
Evidence codes: IEA electronic annotation

Associated genes (3):
- Rarb (retinoic acid receptor, beta): implicated via orthology, IEA based on RARB (Hsa)
- Kif5a (kinesin family member 5A): marker via orthology, IEA based on KIF5A (Hsa)
- Adam28 (a disintegrin and metallopeptidase domain 28): marker via orthology, IEA based on ADAM28 (Hsa)

Disease: asbestos-related lung carcinoma
Identifier: DOID:7596
Parent terms: is a lung carcinoma
